positive regulation of DNA topoisomerase (ATP-hydrolyzing) activity (GO:2000373)
Mus musculus, miEAA, GO Annotations indirect mature

microRNAs (2):
- mmu-miR-136-5p
- mmu-miR-297a-5p
